# transcription elongation by RNA polymerase II

Organism: Candida parapsilosis CDC317
Source: Gene Ontology annotations
Aspect: biological process
Evidence codes: IEA electronic annotation

The extension of an RNA molecule after transcription pausing and promoter clearance at an RNA polymerase II promoter by the addition of ribonucleotides catalyzed by RNA polymerase II.

Genes annotated directly: acts upstream of or within, IEA (4):
CPAR2_502530, CPAR2_406780, SPT5, ELA1

Further genes annotated to more specific terms (1):
SPT6

Identifier: GO:0006368
Synonyms: RNA elongation from Pol II promoter; transcription elongation by RNA polymerase II promoter; transcription elongation from RNA polymerase II promoter
Parent terms: is a DNA-templated transcription elongation; part of transcription by RNA polymerase II
Child terms with annotated genes: transcription elongation-coupled chromatin remodeling (3)
